# TNF alpha and mucus production in lung epythelium

Organism: Rattus norvegicus
Source: Wikipathways, Enrichment Map gene sets

Genes (22):
- Chuk (component of inhibitor of nuclear factor kappa B kinase complex)
- Egfr (epidermal growth factor receptor)
- Grb2 (growth factor receptor bound protein 2)
- Ikbkb (inhibitor of nuclear factor kappa B kinase subunit beta)
- Ikbkg (inhibitor of nuclear factor kappa B kinase regulatory subunit gamma)
- Il6 (interleukin 6)
- Map2k1 (mitogen activated protein kinase kinase 1)
- Mapk1 (mitogen activated protein kinase 1)
- Nfkb1 (nuclear factor kappa B subunit 1)
- Nfkbia (NFKB inhibitor alpha)
- Raf1 (Raf-1 proto-oncogene, serine/threonine kinase)
- Rela (RELA proto-oncogene, NF-kB subunit)
- Ripk2 (receptor-interacting serine-threonine kinase 2)
- Rps6ka2 (ribosomal protein S6 kinase A2)
- Shc1 (SHC adaptor protein 1)
- Sos1 (SOS Ras/Rac guanine nucleotide exchange factor 1)
- Tgfa (transforming growth factor alpha)
- Tlr4 (toll-like receptor 4)
- Tnf (tumor necrosis factor)
- Tnfrsf1a (TNF receptor superfamily member 1A)
- Tradd (TNFRSF1A-associated via death domain)
- Traf2 (Tnf receptor-associated factor 2)

Identifier: WP1487
